Organism: Homo sapiens
Source: Gene Ontology annotations
Aspect: biological process
Evidence codes: IBA biological aspect of ancestor; IEA electronic annotation; IMP mutant phenotype; TAS traceable author statement

Genes annotated directly (9):
- NADSYN1 (NAD synthetase 1): involved in, IEA
- NMNAT2 (nicotinamide nucleotide adenylyltransferase 2): involved in, IBA; IEA
- PNP (purine nucleoside phosphorylase): involved in, IBA
- NMNAT1 (nicotinamide nucleotide adenylyltransferase 1): involved in, IBA; IEA
- SLC22A13 (solute carrier family 22 member 13): involved in, TAS
- NAPRT (nicotinate phosphoribosyltransferase): involved in, IMP PMID:17604275; IBA; IEA
- NMRK2 (nicotinamide riboside kinase 2): involved in, IEA
- NMNAT3 (nicotinamide nucleotide adenylyltransferase 3): involved in, IBA; IEA
- NAMPT (nicotinamide phosphoribosyltransferase): involved in, IEA

GO term: NAD+ biosynthetic process via the salvage pathway
The chemical reactions and pathways resulting in the formation of nicotinamide-adenine dinucleotide (NAD+) from vitamin B3 derivatives (including nicotinic acid (NA) and nicotinamide (NAM)), beta-nicotinamide D-ribonucleotide (NMN), nicotinamide riboside (NR) or nicotinate riboside (NAR), without de novo synthesis.
Identifier: GO:0034355
Synonyms: NAD biosynthetic process via the salvage pathway; NAD salvage; NAD salvage pathway
Parent terms: is a NAD+ biosynthetic process; is a pyridine nucleotide salvage; is a purine nucleotide salvage
